# unconventional myosin complex (GO:0016461)

Organism: Mus musculus
Source: miEAA, GO Annotations indirect mature

microRNAs (30):
- mmu-miR-1298-5p
- mmu-miR-15a-5p
- mmu-miR-181a-5p
- mmu-miR-185-5p
- mmu-miR-199a-5p
- mmu-miR-290a-3p
- mmu-miR-291a-3p
- mmu-miR-291b-3p
- mmu-miR-292a-3p
- mmu-miR-294-3p
- mmu-miR-295-3p
- mmu-miR-302a-3p
- mmu-miR-302b-3p
- mmu-miR-302d-3p
- mmu-miR-3057-3p
- mmu-miR-3059-5p
- mmu-miR-3072-3p
- mmu-miR-340-5p
- mmu-miR-3473a
- mmu-miR-3473c
- mmu-miR-467a-5p
- mmu-miR-467b-5p
- mmu-miR-467c-5p
- mmu-miR-467d-5p
- mmu-miR-664-3p
- mmu-miR-692
- mmu-miR-741-3p
- mmu-miR-758-3p
- mmu-miR-882
- mmu-miR-9-5p
